extrinsic apoptotic signaling pathway (GO:0097191)
Rattus norvegicus, miEAA, GO Annotations indirect mature

microRNAs (3):
rno-miR-21-5p rno-let-7i-5p rno-miR-200a-3p
